Organism: Danio rerio
Source: Alliance of Genome Resources disease annotations
Evidence codes: IEA electronic annotation; TAS traceable author statement

Associated genes (3):
- trpm7 (transient receptor potential cation channel, subfamily M, member 7): implicated, TAS PMID:23878236
- ank2a (ankyrin 2a, neuronal): implicated via orthology, IEA based on Ank2 (Mmu)
- ank2b (ankyrin 2b, neuronal): implicated via orthology, IEA based on Ank2 (Mmu)

Further genes annotated to more specific terms (13):
agt cacna1da cacna1db gnb2 hcn4 hcn4l myh6 myh7 scn12aa scn5lab smyhc1 smyhc2 smyhc3

Disease: sinoatrial node disease
A heart conduction disease that is characterized by dysfunction of the impulse-generating (pacemaker) tissue located in the right atrium of the heart which generates normal sinus rhythm.
Identifier: DOID:0050824
Synonyms: SA node; sinoatrial node disorder; sinuatrial node
Parent terms: is a heart conduction disease; is a muscle tissue disease
Child terms with annotated genes: sick sinus syndrome (15)
